# CUGGUCA

Organism: Rattus norvegicus
Source: miEAA, miRBase Seed family mature

microRNAs (1):
- rno-miR-133b-5p
